Organism: Homo sapiens
Source: miEAA, NPInter mature

microRNAs (2):
hsa-miR-20b-3p, hsa-miR-576-3p

microRNA set: ICA1L
